Organism: Homo sapiens
Source: Gene Ontology annotations
Aspect: biological process
Evidence codes: IBA biological aspect of ancestor; IDA direct assay; IEA electronic annotation; IMP mutant phenotype; ISS sequence or structural similarity

Genes annotated directly (28):
- APP (amyloid beta precursor protein): involved in, ISS
- ASNS (asparagine synthetase (glutamine-hydrolyzing)): involved in, IDA PMID:2569668
- AURKA (aurora kinase A): involved in, ISS
- BIRC5 (baculoviral IAP repeat containing 5): involved in, IMP PMID:16291752
- CCDC57 (coiled-coil domain containing 57): involved in, IDA PMID:32402286; IBA
- CCNB1 (cyclin B1): involved in, IMP PMID:18195732
- CDC25B: involved in, IMP PMID:17332740
- DUSP3 (dual specificity phosphatase 3): involved in, IMP PMID:16604064; IBA
- DYNLT3 (dynein light chain Tctex-type 3): involved in, IEA
- EIF4E (eukaryotic translation initiation factor 4E): involved in, IMP PMID:14673156
- EIF4EBP1 (eukaryotic translation initiation factor 4E binding protein 1): involved in, IMP PMID:14673156
- FOXA1 (forkhead box A1): involved in, IMP PMID:16087863
- HSF1 (heat shock transcription factor 1): involved in, IMP PMID:18794143
- LGMN (legumain): involved in, IMP (part of positive regulation of cell population proliferation) PMID:21237226
- MDM2 (MDM2 proto-oncogene): involved in, IMP PMID:17290220; IBA; IEA
- MEIS2 (Meis homeobox 2): involved in, IDA PMID:26512644
- NKX3-1 (NK3 homeobox 1): involved in, IMP PMID:20855495
- PAFAH1B1 (platelet activating factor acetylhydrolase 1b regulatory subunit 1): involved in, IEA
- PKN2 (protein kinase N2): involved in, IMP PMID:17332740
- PRKCA (protein kinase C alpha): involved in, IMP PMID:10848585
- RGCC: involved in, ISS
- RPS6KB1 (ribosomal protein S6 kinase B1): involved in, IMP PMID:14673156
- SMOC2 (SPARC related modular calcium binding 2): involved in, IDA (occurs in endothelial cell of umbilical vein) PMID:16774925
- SPHK1 (sphingosine kinase 1): involved in, IDA PMID:12441135
- TAL1 (TAL bHLH transcription factor 1, erythroid differentiation factor): involved in, IMP PMID:20855495
- TTL (tubulin tyrosine ligase): involved in, IMP PMID:25908662
- USP2 (ubiquitin specific peptidase 2): involved in, IMP PMID:17290220
- USP22 (ubiquitin specific peptidase 22): involved in, IMP PMID:18206973

Further genes annotated to more specific terms (89):
RAD51B, DTL, FGF10, DLGAP5, CDC16, CUL3, MIR208A, UBE2E2, CCNE2, MBLAC1, MAD2L1BP, PPP1R10, DDR2, RRM2B, ANAPC7, FBXO5, UBE2C, CDC20, CDC7, MIR221, MAD1L1, MIR222, RRM2, KLHL18, PLK1,
MIR520A, AKT1, HES1, RRM1, ANKRD17, CCND3, PLCB1, DBF4B, MIR29A, PIM1, SMARCD3, EIF4G1, RAD51C, CPAP, STOX1, CCNE1, CDK4, EGFR, MTBP, MIR519D, AIF1, KCNA5, RPTOR, RCC2, MIR372,
SASS6, PRAP1, DDX3X, MIR495, LSM10, PTENP1-AS, ANAPC5, KMT2E, CDC23, TGFB1, TERT, NSMCE2, MIR520H, MIR214, STIL, CDC25A, ESPL1, PHOX2B, RB1, SKA3, SKA1, CDK1, ANAPC11, RAB11A, BRD4,
CDC6, LSM11, ADAM17, CPSF3, VPS4B, MIR515-1, CCND2, CDK10, CYP1A1, CCND1, TFDP1, RDX, CDC25C, ADAMTS1

GO term: positive regulation of mitotic cell cycle
Any process that activates or increases the rate or extent of progression through the mitotic cell cycle.
Identifier: GO:0045931
Synonyms: positive regulation of mitotic cell cycle progression; positive regulation of progression through mitotic cell cycle; up regulation of progression through mitotic cell cycle; up-regulation of progression through mitotic cell cycle; upregulation of progression through mitotic cell cycle
Parent terms: is a regulation of mitotic cell cycle; is a positive regulation of cell cycle
Regulates: positively regulates mitotic cell cycle
Child terms with annotated genes: positive regulation of mitotic cell cycle, embryonic (1); positive regulation of mitotic cell cycle phase transition (91); negative regulation of mitotic DNA damage checkpoint (1)
